# TRPM7

Organism: Homo sapiens
Source: Harmonizome dataset PhosphoSitePlus Substrates of Kinases
Set type: kinase
Association: substrate-kinase associations from low-throughput or high-throughput phosphoproteomics data
Measurement: association by data aggregation

transient receptor potential cation channel, subfamily M, member 7. The protein encoded by this gene is both an ion channel and a serine/threonine protein kinase. The kinase activity is essential for the ion channel function, which serves to increase intracellular calcium levels and to help regulate magnesium ion homeostasis. Defects in this gene are a cause of amyotrophic lateral sclerosis-parkinsonism/dementia complex of Guam. Alternative splicing of this gene results in multiple transcript variants. [provided by RefSeq, Jul 2014] (NCBI Entrez Gene Database, 54822)

Genes (5):
- ANXA1 (annexin A1)
- EEF2K (eukaryotic elongation factor 2 kinase)
- MYH9 (myosin heavy chain 9)
- TMOD1 (tropomodulin 1)
- TRPM7 (transient receptor potential cation channel subfamily M member 7)

Link: http://www.ncbi.nlm.nih.gov/gene/54822
